PMC9246917-NIHMS1797224-supplement-Supplementary Tables.pdf-21-TLK1 TLK1
Homo sapiens, Enrichr library Rummagene kinases

Study: PMC9246917
Set type: gene sets mined from supplementary tables of open-access papers
Resource: https://rummagene.com/

Genes (20):
- PBXIP1 (PBX homeobox interacting protein 1)
- MEN1 (menin 1)
- CTCFL (CCCTC-binding factor like)
- PRMT7 (protein arginine methyltransferase 7)
- SATB2 (SATB homeobox 2)
- JUP (junction plakoglobin)
- SKIL (SKI like proto-oncogene)
- SKI (SKI proto-oncogene)
- GTF2F1 (general transcription factor IIF subunit 1)
- IL31RA (interleukin 31 receptor A)
- SETDB2 (SET domain bifurcated histone lysine methyltransferase 2)
- APBB1 (amyloid beta precursor protein binding family B member 1)
- SATB1 (SATB homeobox 1)
- SETMAR (SET and mariner transposase domain methyltransferase)
- ASH2L (ASH2 like, histone lysine methyltransferase complex subunit)
- DTX3L (deltex E3 ubiquitin ligase 3L)
- CALCOCO1 (calcium binding and coiled-coil domain 1)
- MECP2 (methyl-CpG binding protein 2)
- HLCS (holocarboxylase synthetase)
- SIRT1 (sirtuin 1)
